Morphological Abnormality Of The Pyramidal Tract
Homo sapiens, Harmonizome dataset DisGeNET Gene-Disease Associations

Any structural abnormality of the pyramidal tract, whose chief element, the corticospinal tract, is the only direct connection between the brain and the spinal cord. In addition to the corticospinal tract, the pyramidal system includes the corticobulbar, corticomesencephalic, and corticopontine tracts. (Human Phenotype Ontology, HP_0002062)

Link: https://www.disgenet.org/browser/0/1/0/C4021761
Set type: disease
Association: gene-disease associations curated from genetic association studies
Measurement: genetic association by data aggregation from genome-wide association and other genetic association studies

Genes (17):
- AIFM1 (apoptosis inducing factor mitochondria associated 1)
- ATXN10 (ataxin 10)
- ATXN8 (ataxin 8)
- CTC1 (CST telomere replication complex component 1)
- DPYS (dihydropyrimidinase)
- GAN (gigaxonin)
- KCNC3 (potassium voltage-gated channel subfamily C member 3)
- L2HGDH (L-2-hydroxyglutarate dehydrogenase)
- MAPT (microtubule associated protein tau)
- PLA2G6 (phospholipase A2 group VI)
- PRKRA (protein activator of interferon induced protein kinase EIF2AK2)
- SLC19A3 (solute carrier family 19 member 3)
- SLC25A15 (solute carrier family 25 member 15)
- SLC2A1 (solute carrier family 2 member 1)
- SLC6A3 (solute carrier family 6 member 3)
- TREX1 (three prime repair exonuclease 1)
- VAPB (VAMP associated protein B and C)
